Organism: Homo sapiens
Source: MSigDB 2026.2.Hs, Human Phenotype Ontology

Members (482):
CHM, SNORD116-1, ALDH18A1, TULP1, MYO7A, CDC45, TFAP2B, ELP1, TGFBI, ZNF644, ZNF408, IPO8, VCAN, MKRN3, RAB28, COL4A5, ACOX1, PLOD3, USP7, ATF6, SMARCD1, P3H2, SMARCB1, GRM6, CRYBB2,
ACSL4, KCNH1, WAC, CASK, LTBP2, ADAMTSL4, PRIMPOL, CRELD1, FKBP6, SMARCA4, POMGNT1, HDAC8, RBM10, COL11A1, CCNQ, CCDC28B, OPN1LW, XYLT2, PTEN, ADAMTSL1, RFC2, AGBL5, FKRP, SMS, AGK,
KAT6A, CRPPA, CBS, NOTCH2, BCL11B, ATAD3A, MAGEL2, HADHA, PWAR1, FBXW11, TAF1, SMC1A, GJC2, HNRNPK, TRIT1, TEK, TBC1D32, PTBP1, CACNA1F, INTS11, RNU4-2, MYOC, CANT1, POLR3B, SMAD3,
SLC25A4, PPOX, TGFB2, PPP2R5D, DPH5, B3GALT6, OPN1MW, AEBP1, HERC2, NBAS, NRL, CRYBA4, FBN2, TCF4, RERE, EED, RPGR, POGZ, TRA2B, ADAMTS17, ARID1B, GTPBP2, LRPAP1, UBAP1L, METTL27,
CARS1, KDM5C, RIN2, VPS50, KRAS, AMMECR1, PWRN1, TGFBR2, DAG1, PLOD1, PIGA, TWIST2, TFE3, GPAA1, MAU2, RP1, BUD23, UNC119, HCCS, ATP6V1B2, KDM2B, GJA8, PSAP, MFSD8, LTBP3,
POMT1, BRAF, EIF2S3, CHST14, NSD1, MYO1H, TUB, C12orf57, SLC12A6, CNGB3, STX1A, HACE1, SETBP1, IGF1, ARID1A, TBC1D24, TGFB3, LAMP2, EPHA2, TYR, COL11A2, OCA2, GZF1, CYP4V2, PDE6B,
NR2F1, PAK2, RHOA, CFAP20, BPTF, CYP1B1, NEDD4L, PMM2, IFT27, DNAJC21, PURA, TKFC, IFIH1, BICRA, DOT1L, NYX, AKT1, ASPH, FBN1, CRYBA2, COL4A6, ALMS1, COPZ1, SRCAP, CILK1,
POLR1C, WDR19, SPTSSA, SOX11, LOXL3, HUWE1, SMC3, UBE3B, GPR143, PPP1R21, BFSP2, CAMTA1, NR6A1, PPP2R5C, COL1A1, HS6ST2, DNAJC30, RNF113A, UBAP2L, TBC1D7, NHEJ1, MSX2, ACBD6, CLIP2, WHRN,
AP3D1, DSE, FKTN, SMAD2, MARK2, PSMD12, POMT2, GTF2IRD1, TRPM1, SETD5, BMP4, TLK2, FBXO11, COL9A1, LRIT3, TARS1, FEM1B, CLDN16, H4C3, NONO, PRR12, AFF4, BLOC1S3, GTF2E2, MC1R,
COL9A2, PIK3R1, ASCC3, TNPO2, GTF2H5, GNAT2, ERCC3, TMEM63A, LRP5, WDR26, APC2, LRRC32, ANTXR1, SOX9, BAZ1B, OFD1, NDRG1, GPR179, MPLKIP, RNU5B-1, TTLL5, COL9A3, TTR, CSPP1, ERCC2,
DYRK1A, SNRPN, NOS3, MAN2B1, ERI1, CLDN19, NT5C2, HSPG2, IFT122, MBTPS2, USH2A, EMILIN1, SOX5, AMOTL1, PACS1, RPGRIP1, MAF, WDR35, MED13L, TBL2, CABP4, ADAMTS10, CNGA3, GTF2IRD2, OAT,
SLC2A10, RFC4, TFAP2A, B4GALT1, CRNKL1, KIAA0586, CREBBP, DPYD, AARS1, MSL2, RPE65, PAN2, ZFX, PAX2, NFIX, MAP2K1, KCNV2, GLE1, PRPH2, KDM5B, HTT, VPS13B, NCF1, NIPBL, EIF4H,
KAT5, TSPAN7, ELOVL4, LARGE1, SHOC2, P4HA2, IFT43, IDH3G, NRAS, NMNAT1, THOC6, RP2, BBS2, KDM6B, MANF, TRAPPC11, CHMP1A, CRIPT, POMK, CDK8, FANCI, ARCN1, PACS2, ZMYM3, CRYBB1,
CRYAA, CHD6, RAI1, ADAMTS2, UCHL1, COL18A1, LOX, TDO2, THG1L, TCF20, MED12L, RPL10, POC1B, ELN, CLN3, BRD4, TIMM8A, PDE6C, PDZD7, LRP2, H4C5, ARR3, FZD5, OTX2, RMRP,
NDUFB11, SMARCC2, CRYGC, MBD5, XYLT1, PUF60, ATP6V0A2, BAP1, KCNJ13, ARID2, CAMK2G, RAD21, GNPTG, GLRB, ALDH3A2, GMPPB, EFEMP1, MYO5A, COL12A1, COL5A1, LRRC8C, ADAMTSL2, GJA1, PRDM5, POLR3A,
MYT1L, AIFM1, NPR3, EXOSC5, GPR156, B3GALNT2, SPATA7, VARS1, CRYGD, CRYAB, IFT52, SMARCE1, COL4A4, JAG1, ITGAV, FZD4, COL1A2, ERBB3, SLITRK6, CAPRIN1, FLNA, SKI, COL2A1, OPTN, ARL6,
EBF3, ZEB2, DPF2, AP1B1, GNB3, ASXL1, PDE6H, TTC8, LCA5, FSD1L, NALCN, COL4A1, TMEM216, BBS1, SON, SNORD115-1, EMC1, SCO2, NDP, MAP2K2, NPAP1, PCYT1A, ATP6V1A, KIF11, FN1,
PNPLA6, PEX11B, SOX10, SOX4, DBR1, VPS37D, COL4A3, CPSF1, USP9X, PIK3CA, TGFBR1, PTPN11, B3GLCT, LIMK1, HRAS, YME1L1, UBE3A, SLC39A5, CTNNB1, TMEM94, FKBP14, EXOSC2, PIGT, LAMA1, TRNT1,
TEAD1, GLRA2, CFAP418, ABCC6, FGFR2, IRX5, PDZD8, DOHH, EFL1, GTF2I, SAG, ZNF469, ATP6V1E1, HYAL2, LRAT, TMEM270, ATRX, GRK1, RECQL4, AHDC1, COX7B, PRPS1, MADD, HERC1, FGFR3,
ANKRD11, ADAMTS18, ZSWIM6, KCNE5, SMARCAL1, LAMB2, ADGRV1

Gene list: HP_MYOPIA
Myopia. An abnormality of refraction characterized by the ability to see objects nearby clearly, while objects in the distance appear blurry. [https://orcid.org/0000-0002-0736-9199]
Exact source: HP:0000545
